GO term: transmembrane receptor protein tyrosine kinase activity
Species: Gallus gallus
Database: Gene Ontology annotations
Description: Combining with a signal and transmitting the signal from one side of the membrane to the other to initiate a change in cell activity by catalysis of the reaction: ATP + a protein-L-tyrosine = ADP + a protein-L-tyrosine phosphate.
Identifier: GO:0004714
Parent terms: is a protein tyrosine kinase activity; is a transmembrane receptor protein kinase activity
Child terms with annotated genes: ephrin receptor activity (14); epidermal growth factor receptor activity (3); fibroblast growth factor receptor activity (5); insulin receptor activity (3); insulin-like growth factor receptor activity (1); macrophage colony-stimulating factor receptor activity (1); platelet-derived growth factor receptor activity (2); stem cell factor receptor activity (1); vascular endothelial growth factor receptor activity (6); placental growth factor receptor activity (1); protein tyrosine kinase collagen receptor activity (3); brain-derived neurotrophic factor receptor activity (1)
Aspect: molecular function
Evidence codes: IBA biological aspect of ancestor; IEA electronic annotation; ISS sequence or structural similarity

Genes annotated directly (3):
- STYK1 (serine/threonine/tyrosine kinase 1): enables, IBA
- NTRK1 (neurotrophic receptor tyrosine kinase 1): enables, IEA; IBA; ISS
- ROR2 (receptor tyrosine kinase like orphan receptor 2): enables, IBA

Genes annotated directly: enables, IEA; IBA (18):
- ALK (ALK receptor tyrosine kinase)
- AXL (AXL receptor tyrosine kinase)
- EGFR (epidermal growth factor receptor)
- EPHA1 (EPH receptor A1)
- EPHB1 (EPH receptor B1)
- ERBB2 (erb-b2 receptor tyrosine kinase 2)
- ERBB4 (erb-b2 receptor tyrosine kinase 4)
- FLT3 (fms related tyrosine kinase 3)
- KIT (KIT proto-oncogene, receptor tyrosine kinase)
- LTK (leukocyte receptor tyrosine kinase)
- MERTK (MER proto-oncogene, tyrosine kinase)
- MST1R (macrophage stimulating 1 receptor)
- MUSK (muscle associated receptor tyrosine kinase)
- NTRK3 (neurotrophic receptor tyrosine kinase 3)
- RET (ret proto-oncogene)
- ROS1 (ROS proto-oncogene 1, receptor tyrosine kinase)
- TEK (TEK receptor tyrosine kinase)
- TIE1 (tyrosine kinase with immunoglobulin like and EGF like domains 1)

Genes annotated directly: enables, IEA (29):
CSF1R DDR2 DDR2L EPHA2 EPHA3 EPHA4 EPHA5 EPHA6 EPHA7 EPHA8 EPHB2 EPHB3 EPHB6 ERBB3 FGFR1 FGFR2 FGFR3 FGFR4 FLT1 FLT4 IGF1R INSR INSRR KDR MET
NTRK2 PDGFRA PDGFRB VEGFRKDRL

Shown not to apply (2):
- RYK (receptor-like tyrosine kinase): enables, IBA
- ROR1 (receptor tyrosine kinase like orphan receptor 1): enables, IBA

Further genes annotated to more specific terms (6):
FGFRL1, DDR1, NRP1, EFEMP1, NRP2, EPHA10
